GO Biological Process Annotations 2025
Organism: Homo sapiens
Source: Harmonizome
curated annotations of genes with biological processes

VPS16 (vacuole fusion, non-autophagic; The fusion of two vacuole membranes to form a single vacuole. (Gene Ontology, GO_0042144))
DSG2, HOPX, ID2, IRX3, NKX2-5, TBX5 (His-Purkinje system development)
NR1H4 (regulation of urea metabolic process; Any process that modulates the frequency, rate or extent of the chemical reactions and pathways involving urea. (Gene Ontology, GO_0034255))
CIP2A, TOPBP1 (broken chromosome clustering)
AK3, ENTPD4, ENTPD7 (pyrimidine ribonucleoside triphosphate metabolic process; The chemical reactions and pathways involving pyrimidine ribonucleoside triphosphate, a compound consisting of a pyrimidine base linked to a ribose sugar esterified with triphosphate on the sugar. (Gene Ontology, GO_0009208))
APP, ROBO1, ROBO2, ROBO3 (axon midline choice point recognition; The recognition of molecules at the central nervous system midline choice point by an axon growth cone; this choice point determines whether the growth cone will cross the midline. (Gene Ontology, GO_0016199))
GLMN, ITGB1, MFAP4 (regulation of collagen metabolic process; Any process that modulates the frequency, rate or extent of the chemical reactions and pathways resulting in the metabolism of collagen, any of a group of fibrous proteins of very high tensile strength that form the main component of connective tissue in animals. (Gene Ontology, GO_0010712))
SLC46A1 (intestinal folate absorption)
ANKRD44 (intestinal epithelial cell migration; The orderly movement of an intestinal epithelial cell from one site to another, often during the development of a multicellular organism. (Gene Ontology, GO_0061582))
IQGAP1, IQGAP2, IQGAP3 (mitotic actomyosin contractile ring assembly)
DARS2, NARS1, NARS2 (asparaginyl-tRNA aminoacylation; The process of coupling asparagine to asparaginyl-tRNA, catalyzed by asparaginyl-tRNA synthetase. In tRNA aminoacylation, the amino acid is first activated by linkage to AMP and then transferred to either the 2'- or the 3'-hydroxyl group of the 3'-adenosine residue of the tRNA. (Gene Ontology, GO_0006421))
S100A8, S100A9 (neutrophil aggregation; The adhesion of one neutrophil to one or more other neutrophils via adhesion molecules. (Gene Ontology, GO_0070488))
CMPK2, DTYMK (dTDP metabolic process; The chemical reactions and pathways involving dTDP, deoxyribosylthymine diphosphate. (Gene Ontology, GO_0046072))
CDX1, CDX2, DLL1, LFNG (regulation of somitogenesis; Any process that modulates the frequency, rate or extent of somitogenesis. (Gene Ontology, GO_0014807))
FOXD1, MYC, NOG, PPP3CA, SOX8, SOX9 (positive regulation of kidney development; Any process that increases the rate, frequency or extent of kidney development. Kidney development is the process whose specific outcome is the progression of the kidney over time, from its formation to the mature structure. The kidney is an organ that filters the blood and excretes the end products of body metabolism in the form of urine. (Gene Ontology, GO_0090184))
SLC44A1, SLC44A2 (ethanolamine transport)
NPHS1, PTPRU (slit diaphragm assembly; The aggregation, arrangement and bonding together of a set of components to form a slit diaphragm, specialized cell-cell junction found between the interdigitating foot processes of the glomerular epithelium (the podocytes) in the vertebrate kidney, which is adapted for facilitating glomerular filtration. (Gene Ontology, GO_0036060))
PAX8 (regulation of thyroid-stimulating hormone secretion; Any process that modulates the frequency, rate or extent of thyroid-stimulating hormone secretion. (Gene Ontology, GO_2000612))
C1QTNF4, GFI1, IL6ST, PTPN2, RIPK1 (regulation of interleukin-6-mediated signaling pathway; Any process that modulates the rate, frequency or extent of the series of molecular events generated as a consequence of interleukin-6-mediated binding to a cell surface receptor. (Gene Ontology, GO_0070103))
PPARG (negative regulation of connective tissue replacement)
MKKS, NPHP3 (convergent extension involved in gastrulation; The morphogenetic process in which an epithelium narrows along one axis and lengthens in a perpendicular axis usually resulting in the formation of the three primary germ layers, ectoderm, mesoderm and endoderm. (Gene Ontology, GO_0060027))
EEA1 (synaptic vesicle to endosome fusion; Fusion of a synaptic vesicle with the membrane of an endosome. (Gene Ontology, GO_0016189))
INS, UCN (negative regulation of feeding behavior; Any process that stops, prevents or reduces the frequency, rate or extent of feeding behavior. (Gene Ontology, GO_2000252))
DDX5 (miRNA transcription)
PPY, XDH (deoxyinosine catabolic process)
NSUN2 (hair follicle maturation; A developmental process, independent of morphogenetic (shape) change, that is required for a hair follicle to attain its fully functional state. (Gene Ontology, GO_0048820))
DDC, TPH1 (serotonin biosynthetic process; The chemical reactions and pathways resulting in the formation of serotonin (5-hydroxytryptamine), a monoamine neurotransmitter occurring in the peripheral and central nervous systems, also having hormonal properties. (Gene Ontology, GO_0042427))
RHBDD1 (regulation of germ cell proliferation)
IFIH1, IRF3, IRF7, OAS3 (MDA-5 signaling pathway; Any series of molecular signals generated as a consequence of the cytoplasmic pattern recognition receptor (PRR) MDA-5 (also known as IFIH1) binding to viral RNA. MDA-5 detects RNA synthesized during active viral replication and triggers a signaling pathway to protect the host against viral infection, for example by inducing the expression of antiviral cytokines. (Gene Ontology, GO_0039530))
SYNM (fast-twitch skeletal muscle fiber contraction)
